Organism: Nakaseomyces glabratus CBS 138
Source: Gene Ontology annotations
Aspect: molecular function
Evidence codes: ISM sequence model

Genes annotated directly (1):
- tR(CCG)1 (tRNA-Arg): enables, ISM PMID:9023104

GO term: CGG codon-amino acid adaptor activity
A triplet codon-amino acid adaptor activity that recognizes a CGG codon.
Identifier: GO:0033432
Parent terms: is a triplet codon-amino acid adaptor activity
